Organism: Xenopus tropicalis
Source: Gene Ontology annotations
Aspect: molecular function
Evidence codes: IBA biological aspect of ancestor

Genes annotated directly (3):
- slc1a4 (solute carrier family 1 (glutamate/neutral amino acid transporter), member 4): enables, IBA
- slc36a1 (solute carrier family 36 (proton/amino acid symporter), member 1): enables, IBA
- slc36a4 (solute carrier family 36 (proton/amino acid symporter), member 4): enables, IBA

GO term: L-alanine transmembrane transporter activity
Enables the transfer of L-alanine from one side of a membrane to the other. L-alanine is the L-enantiomer of 2-aminopropanoic acid.
Identifier: GO:0015180
Parent terms: is a L-amino acid transmembrane transporter activity; is a alanine transmembrane transporter activity
